Cancer stem cell, Brain, CNS Primitive Neuroectodermal Tumor
Homo sapiens, CellMarker 2.0

Papers: Nestin as a marker of cancer stem cells. Cancer science 2015 (PMID 25940879)
Tissue: Brain
Condition: CNS Primitive Neuroectodermal Tumor

Marker genes (3):
- Nestin: review (PMID 25940879)
- PROM1 (prominin 1): reported as CD133; review (PMID 25940879)
- SOX2 (SRY-box transcription factor 2): review (PMID 25940879)
